microRNA set: Mid1ip1
Species: Mus musculus
Database: miEAA, miRTarBase mature

microRNAs (1):
mmu-miR-541-5p
